# RNA methyltransferase activity (GO:0008173)

Organism: Drosophila melanogaster
Source: FlyEnrichr library GO Molecular Function 2018
Set type: genes annotated to a Gene Ontology molecular function

Genes (17):
bin3 CG10909 CG11109 CG11342 CG1239 CG14100 CG32281 CG8545 CG8939 Fib Hen1 Mrm2 Mt2 Nsun5 Tgs1 Trm7-32 Trm7-34
